# gamma-Glutamyltranspeptidase Deficiency

Organism: Mus musculus
Source: SMPDB, Enrichment Map gene sets
Note: members projected from human orthologs

Genes (10):
Gsto2, Oplah, Gss, Anpep, Gclm, Ggt6, Gclc, Gsr, Gpx1, Casp7

Identifier: SMP0000501
